spinal trigeminal nucleus, left
Homo sapiens, Harmonizome dataset Allen Brain Atlas Adult Human Brain Tissue Gene Expression Profiles

Set type: tissue
Association: gene-tissue associations by differential expression of gene across tissues
Measurement: gene expression by microarray

High expression (288):
CHRDL2, PAX8, PAX2, BST2, XAF1, IFI44, SLC4A9, OAS3, IFIT1, CDH3, HOXB3, EBF3, STAT1, MX2, IFI44L, PARP14, OAS2, IRF9, RIMBP3, IFI6, PLSCR1, SALL3, EPSTI1, GLRA1, DDX60L,
HOXB2, MYOZ3, HOXB6, LOC728743, LMX1B, ISG15, COL14A1, SKAP1, IFIT3, NPPC, KIRREL1, ZBTB40, AMD1, HOXA3, ATP1B2, TSHZ2, IFIH1, RSAD2, HERC2P2, TMEM44, NAV2, SAMD9, FAT4, DTX3L, CALCRL,
SIPA1L2, KCNQ1OT1, PARP9, RPL23AP53, TFPI, LINC01001, FAR2P1, SCD5, TACC3, WDR75, LOC100129434, USP18, B2M, PARP12, HOXD3, LOC644450, OASL, DDX60, KCNIP1, IRF7, THSD7A, LOC727799, HOXA2, TGFBI, EPB41L1,
RIGI, KCNJ16, OR4N3P, ZNF853, VSTM4, FGF10, PCP4L1, IGF1R, HOXA5, TRPV1, SP100, DBX2, HOXA7, TRIM8, MX1, FAM161B, BATF2, NKX2-8, EIF2AK2, HLA-C, LOC401357, SNHG14, SRC, AGPAT3, MAB21L2,
HS3ST5, LRP4, ZNF707, TRPC5, LGALS2, FERMT1, RGMA, SRSF5, ST3GAL6, MAFIP, IFITM3, ZNF485, TRIM22, CA5B, NOB1, CBX1, RBMS3, MEX3D, CDH1, DENND2A, CD6, PARPBP, IFITM1, SAFB2, FER1L4,
POM121C, HMCN1, KCNH6, NCAPG, ATP1A2, ITGB3, EIF2AK1, CCDC88A, HDAC7, HOXB4, TTTY3B, NDNF, LRRFIP2, TCHH, CD83, MYCL, EBF1, MXRA5, PYGM, PML, HOXA4, TTBK2, LOC401131, SP110, B3GAT1-DT,
PLA2G5, CHD6, KIF26B, GUSBP1, AQP1, LEMD2, ROBO3, BBS5, LINC01061, KCNC4, IFI27, MOGAT1, PDE11A, SP140, FAN1, FAM181B, GPC3, RTP4, CARD10, AGO1, LOC730234, PARD6G, GOLGA8IP, CCDC150, LOC100240735,
HPGD, EIF2D, FUBP3, IFI16, HERC5, HSPC081, SYT6, TMEM63B, DUX4L3, POU4F1, LAMP5, NAALAD2, SLC5A4, MTF1, GNPTG, CMYA5, MTURN, FYN, PRDM5, TFAP2A, ACAN, BRD2, MTND4P12, CEP164, POM121B,
COL4A3, SAMD9L, OR4N2, RHBDL3, NBPF4, PCDHGA1, BCL3, GSAP, TAP1, C6orf47, CNTROB, GALK2, CRIPAK, INSYN2B, CRACR2A, INHBB, PHAF1, SOD3, COL18A1, ANKRD20A9P, PTAFR, TMEM143, LOC254028, PLSCR5, TBC1D30,
NPRL3, UBALD2, MECP2, CMPK2, VAV2, SLC22A4, KRTAP20-1, CMBL, SLC27A1, KATNAL2, CRABP1, TCHP, GUCD1, DLG5, ZZEF1, TMA7, MAPK4, MYF6, OR6C76, LINC01002, ENOSF1, PROSER2, CTHRC1, NPPB, PMS2P1,
LILRB3, OR6C74, RBM6, MFSD2A, TAFA5, BTN3A2, CCIN, SCARA3, HLA-G, PLAU, GLIPR2, KCNN4, AGT, RGPD4, ZNF705D, SLFN5, FLJ38576, ZBTB43, ACSBG1, IFITM2, TP53INP2, SH3PXD2A, RAB11B, HAND2, HCG18,
LIMD1, DENND6A, B3GAT2, ABCC1, SLC19A3, C2orf72, SHISA6, KCNJ4, TRIM34, XRCC5, ASPRV1, FOXQ1, GLIS3

Low expression (584):
PPP1CB, UBE2D2, SEC61G, RPF2, SUCLG1, RNF7, EIF4A1P4, PEX7, DRG1, ERCC1, APEX1, LOC100289143, SLC35B1, RCHY1, TM9SF2, TAF9, LOC344382, EIF3K, LAMTOR3, POP4, CDC123, NTMT1, HIKESHI, PSMB5, RUVBL2,
NOP10, BUD31, MMADHC, PRMT5, UQCRFS1, TIMM17A, DCTN3, KIFBP, ALYREF, TSN, PSMB3, UFC1, ADSL, NME1, COX7A2, SLX9, NAA10, MRPS23, PCMT1, EIF3IP1, PIH1D1, ATP5MG, ATG5, FAM174A, TOMM5,
IGBP1, TSTD1, NDUFAB1, TPI1P2, MAPKAPK5-AS1, SNF8, DCTN6, COPRS, DDT, PSMA5, PLEKHB2, BECN1, TXN2, GJD2, COPS4, PSMB6, WDR54, PSMD2, TMEM9, RAD1, CD47, GNG3, SEC63, PSMC3, CSNK2B,
METTL6, RAB5IF, CEP15, SNRPEP4, MICU1, TMEM205, MRPL10, HSPA8, ELOC, DCUN1D5, MRPS18A, NEDD8, MSRA, NDUFC2, LOC100131785, COPS8, NDUFA9, NUDT2, LAMTOR5, DCTD, RNASEK, TMEM208, MRPS18C, SLC25A11, MRPS22,
DCAF11, RSL24D1, ECHS1, FIG4, DNAJA1, EIF3F, ACTG1, GTF3C1, PSMC1P4, UBL5, EMC3, PHB1, NBAS, PSMD14, MANF, CLPP, RPA3, PSMC6, C1orf50, MKKS, PHF23, PMM1, COA1, DDX42, ANAPC11,
TMEM203, DCTPP1, USP9X, FARSA, EIF2S1, CCT3, C22orf39, TMX3, RAC1, TMEM186, SRSF9, TOX4, ATG101, TYW2, ZNF793, CUL4B, CCT6A, SNHG8, HINT1, MOB4, ACAT1, LOC728739, PSMC1P9, LSM4, TMEM183A,
ACTR10, TSR3, CNOT7, CUEDC2, SUMO3, GSTO1, WTAP, PSMD7, CHCHD1, PMVK, ZNF622, BRK1, TUBA3C, ANKRD46, SLC33A1, FEM1B, SNUPN, NPM1P39, STX12, IARS1, GDI2, LOC284441, PGAM1, MDH2, RARS1,
NDUFA11, HSF2, IFT27, ATP5F1B, VRK3, ARMCX1, SERINC3, PSMA6, KHDC1, SMIM20, EIF3LP3, MED10, GBA1LP, DNPH1, MDP1, NDUFA13, UBE2M, RAP1GDS1, PDSS2, TMEM14B, UMPS, EDARADD, PHPT1, ALG1L1P, EIF2B2,
NDUFB4, EXOC4, PLPBP, GSPT1, CLTC, PSMA7, PPP6C, LAMTOR2, NDUFS6, DGCR6L, ABHD2, NDUFAF1, MRPL54, TMEM147, LOC100289060, VPS25, ITGB1BP1, LOC390282, GPS1, IMMP1L, MFAP1, ZNF544, TCP1, JTB, NIP7,
UQCRC2, CHCHD2, ANXA2P3, GPKOW, NDUFB2, STRAP, WDR83, GABARAPL3, CSTF1, ARG2, DNASE1L1, ILF2, LOC729317, COMMD10, FAM50B, CUTA, TMEM70, TIMM8B, NDUFS3, CMC1, FLAD1, GEMIN6, PGM1, POLR2K, ABCF1,
NEU1, BAD, LOC100287430, ZFAND2A, SKIC2, TPI1, SLBP, PPA2, DSTN, SEC23B, LDHA, EIF1AY, PARL, LOC644563, BORCS8-MEF2B, KPTN, MARCHF5, ISCA2, TMEM263, CTSD, CRYGN, SLX9P1, ZNHIT3, HEXB, SF3B5,
YARS2, ARHGDIG, PPP1CA, TBCA, EAF1, TCEAL8, ARMCX3, MRPS10, RNASEH2B, HTRA2, ATP6V1F, DGCR6, PDHX, TMEM126A, COX8A, USO1, GABARAPL2, SNX17, GABRA1, ZDHHC17, MRPL57, SLIT3, PELO, ATP5MC2, EIF2B4,
RPS5, MRPL28, PGA3, EXOC8, CHAMP1, ERGIC3, PSMF1, POLR2J4, SERF1A, ZNF439, STOML2, VPS29, HNRNPLL, ZSWIM7, DYNC1I1, GOLGB1, POLR3F, CFAP20, DDAH1, ALDOA, FBXO2, ACOT8, FZD8, MYEF2, ERI3,
TOMM7, PSD3, COX5A, ZNF576, EMC4, BRMS1L, CHCHD2P6, LOC391322, SLC25A45, PGAM1P5, SMPD1, TRAPPC8, POLR3C, NDUFS2, BOD1, POLR3GL, CUL4A, PSMA1, ASL, VPS26A, SRRD, MRPL40, OTUB1, RPL10A, MORF4,
EIF3I, PUF60, RSL24D1P11, SNX3, PA2G4, SELENOW, EMC7, NDUFB3, RPA2, OSTM1, LOC729859, ATP6V0D1, DCTN2, PIGH, MAP1LC3A, LRRN3, SDHD, LOC650157, ARPP19, PDCD6, OAZ2, ARV1, POLB, LOC124685, BACC1,
RTL6, PRELID1P1, RPL26, MPND, CDC26, CUL2, CCM2, ZNF627, LTAP1, UBR3, NOMO2, MALSU1, TEX10, ZNF302, HSDL1, NAXE, UBE2S, LDHC, DHRS7B, TUSC1, SRM, GET3, ADAMTS16, GABARAPL1, SLC39A5,
INPP4B, RPS10, CHCHD6, SLC33A2, FKBP3, GNL2, PARK7, GARS1, LSM10, ERGIC2, MRPL14, COA6, TPT1P13, NAA35, POLD2, OVOL3, ATP6V0E2, ADRM1, UQCR10, TRMT10C, SAP18, TIMM17B, SARS1, RPL7, FAM86B3P,
TRAPPC6B, PSMD9, SSR2, PRPS1, RPF1, SNCA, FAM219B, BCAS2, HMGB3P24, NANS, ABI1, ZNF549, NDUFB5, RAB3A, XRCC6, RNF19A, SMYD3, C8orf33, SLC25A14, ARL14EP, LOC100133315, SLC36A2, TRAPPC2B, NDUFS8, LSM3,
ALG1, SF3B6, MAP2K5, TBPL1, SNRPB2, CAPNS1, CCSER2, SEC13, PAIP2, TFPT, TUFM, CCDC28A, MPV17, PET100, BCKDK, DDB1, PIN1, SNRPE, HAX1, GPAA1, GFPT1, DDX1, ZNF648, PRMT1, UAP1,
MBTPS2, RBMXL1, ATP5PDP3, ILF3-DT, DNAAF10, EOLA1, COG5, ZNF420, DYNC1LI1, AP2S1, H4C2, CCDC32, AP1M1, MAGEF1, GTF3C6, GTF2E2, EEF1DP3, HCCS, CHCHD4, HAGH, RTCB, FAM32A, CAPNS2, LOC387820, YME1L1,
RPUSD1, ANKLE2, SDHB, AKR7L, LCMT2, SRR, EEIG2, NCBP2AS2, SP5, WHR1, NOAZFP, CSNK1A1L, GPX4, UNC50, PIGZ, RPS3A, ATP5MC3, CRB1, MARS1, FIBP, RPS10P7, PRDX2, ARL16, AGL, EIF1P3,
B3GAT3, APMAP, PPP2R2A, MYL12B, SNRPCP2, RPS21, TCP1P3, CREG1, POTEM, POLR1D, COA3, GOSR2, MRPS18B, DUOXA2, DGUOK, BYSL, RPS4Y1, NISCH, ATP5PF, BOLA1, RAB11A, BLCAP, TGOLN2, NDUFB6, CCDC124,
ATP5F1A, MSANTD4, WARS2, TACO1, CDKN3, HRAS, CD2BP2, EXOSC1, TTLL1, RRAGD, PLPP5, RNF14, TMOD3, NIT1, UBXN6, POLR3K, COX4I1, ABHD16A, PRDX4, PARD6A, FGGY, CHST2, RPS2P32, PQBP1, MRPL36,
INSM1, PUDP, POLR2G, NR2F6, FBXO28, MRPS7, METTL1, LOC100129492, SELENOH
